GO term: NAD+ poly-ADP-ribosyltransferase activity
Species: Homo sapiens
Database: Gene Ontology annotations
Description: Catalysis of the reaction: NAD+ + (ADP-D-ribosyl)(n)-acceptor = nicotinamide + (ADP-D-ribosyl)(n+1)-acceptor.
Identifier: GO:0003950
Synonyms: NAD ADP-ribosyltransferase activity
Parent terms: is a pentosyltransferase activity
Aspect: molecular function
Evidence codes: EXP inferred from experiment; IBA biological aspect of ancestor; IDA direct assay; IEA electronic annotation; IMP mutant phenotype; NAS non-traceable author statement; TAS traceable author statement

Genes annotated directly (23):
- TNKS (tankyrase): enables, IDA (has input TNKS) PMID:11854288; IDA (has input TERF1) PMID:11854288; IDA (has input CNOT12) PMID:11854288; IDA PMID:16076287; 8 more
- PARP15 (poly(ADP-ribose) polymerase family member 15): enables, IMP PMID:16061477; IMP PMID:25635049; IEA; IBA
- PARP2 (poly(ADP-ribose) polymerase 2): enables, EXP PMID:25043379; IDA PMID:30104678; EXP PMID:30321391; IDA PMID:32028527; 5 more
- PARP8 (poly(ADP-ribose) polymerase family member 8): enables, IEA; IBA
- ART5 (ADP-ribosyltransferase 5): enables, IBA
- PARP14 (poly(ADP-ribose) polymerase family member 14): enables, IMP PMID:16061477; IDA (has input STAT1) PMID:27796300; IEA; IBA
- PARP16 (poly(ADP-ribose) polymerase family member 16): enables, IMP (has input KPNB1) PMID:22701565; IMP PMID:23103912; TAS; IEA; 1 more
- PARP3 (poly(ADP-ribose) polymerase family member 3): enables, IDA PMID:21211721; IDA PMID:21270334; IEA; IBA
- ART3 (ADP-ribosyltransferase 3 (inactive)): enables, IBA
- ART1 (ADP-ribosyltransferase 1): enables, IBA; IEA
- PARP6 (poly(ADP-ribose) polymerase family member 6): enables, IEA; IBA
- TIPARP (TCDD inducible poly(ADP-ribose) polymerase): enables, IDA PMID:23275542; IEA; IBA
- PARP12 (poly(ADP-ribose) polymerase family member 12): enables, IEA; IBA
- PARP1 (poly(ADP-ribose) polymerase 1): enables, IDA PMID:16107709; IDA PMID:17396150; IDA PMID:18055453; EXP PMID:18172500; 24 more
- PARP4 (poly(ADP-ribose) polymerase family member 4): enables, TAS PMID:10100603; IDA PMID:10477748; NAS PMID:10644454; IEA; 1 more
- TNKS2 (tankyrase 2): enables, IDA PMID:19759537; IDA PMID:21478859; TAS; IEA; 1 more
- PARP11 (poly(ADP-ribose) polymerase family member 11): enables, IDA PMID:25673562; IEA; IBA
- SIRT2 (sirtuin 2): enables, IDA PMID:10381378
- SIRT6 (sirtuin 6): enables, TAS PMID:17456799
- ART4 (ADP-ribosyltransferase 4 (inactive) (Dombrock blood group)): enables, IBA
- PARP9 (poly(ADP-ribose) polymerase family member 9): enables, IDA PMID:23230272; TAS; IBA
- SIRT4 (sirtuin 4): enables, IDA PMID:16959573; TAS PMID:17456799; IDA PMID:17715127; TAS; 2 more
- PARP10 (poly(ADP-ribose) polymerase family member 10): enables, IMP (has input UniProtKB:P62827) PMID:23473667; IMP PMID:23575687; TAS; IEA; 1 more

Shown not to apply (6):
- PARP9 : enables, IMP PMID:16061477
- SIRT1 (sirtuin 1): enables, TAS PMID:17456799
- SIRT2 : enables, TAS PMID:17456799
- SIRT3 (sirtuin 3): enables, TAS PMID:17456799
- SIRT5 (sirtuin 5): enables, TAS PMID:17456799
- ZC3HAV1 (zinc finger CCCH-type containing, antiviral 1): enables, IMP PMID:25635049
